hsa-miR-671-5p
Homo sapiens, Harmonizome dataset TargetScan Predicted Conserved microRNA Targets

Link: http://www.targetscan.org/cgi-bin/targetscan/vert_70/targetscan.cgi?mirg=hsa-miR-671-5p
Set type: microRNA
Association: target gene-microRNA associations predicted using conserved miRNA seed sequences
Measurement: association by computational motif search

Genes (334):
ANKS1B, KCTD16, CXorf38, LIN9, LEP, SGK2, CACNG1, GMNC, MPEG1, RBMS3, MBD2, EPPIN, TUSC2, ANKS1A, FCAMR, VPS52, MMP24, CA7, GGT7, RNF38, ATOX1, RELL1, SLC35B4, CXCL14, TET3,
HAPSTR1, SYPL2, ARSB, AHNAK, SELP, MYRIP, TIPARP, CD47, ADAM11, SNAPC3, PIK3IP1, FAT4, HEXA, WWP2, ATXN3, FAM110B, FOXP2, ARMC8, NEK11, NUCB1, TAPT1, TMEM151A, CELF1, SASH3, RBM41,
IST1, MARVELD1, NFYA, AAK1, IFITM10, SLC8A2, ACVR2A, LRRC19, EIF4H, HDAC5, FAM219A, MARCHF5, SYT12, GID4, KCNA6, ZDHHC18, GPM6A, ZBTB22, CCDC6, EHD3, PEG10, TMEM268, KDM5A, RPRD1B, RORA,
EEIG2, FAM219B, KCNA7, UBR4, CDH23, JADE1, LRP3, PRR5L, SPOCK1, RLF, NKD1, ZNF747, RNF185, HP1BP3, ADARB1, TLCD3B, PIGZ, RAB6B, POU2F1, HDGF, SLC25A15, SEMA6B, INHBC, SF3A3, GPM6B,
MYBBP1A, LGALSL, SEPTIN6, PRC1, FNDC5, GDF11, VGLL4, TOB2, DNAAF9, HSF4, WSCD1, CASZ1, SACK1F, PHC2, ZNFX1, TBC1D13, HMGA1, BCL9L, ANKFY1, PTPRD, BMPR2, CSMD2, RBFOX3, CTNNBIP1, UBQLNL,
SNX1, DSTN, KBTBD2, LRRC15, RELT, CRTC3, ZMAT3, NOL12, CBX4, PRKAA1, SYNGR3, ANK1, SFXN3, CWC15, CNNM3, VASP, CDR2L, TRAPPC14, PTGR3, CRY2, GABBR2, RCOR3, CYFIP2, TSPYL5, CORO1C,
RAC3, ESRRG, EPHA6, RETREG2, SPPL3, SIAH2, TBX15, USP46, RNF114, KCNMA1, B3GALT6, PEX26, KCTD15, UNK, HNRNPUL2, SPTB, RTN3, PTP4A1, SP1, GJB3, LENG9, C11orf24, RGS4, STYX, CDIP1,
ALDH3A2, ADISSP, HIC1, SNRK, MAPRE1, SCARA5, FGD6, MFGE8, CDH6, GPAM, CALN1, LPAR5, FNBP1, SAMD12, PDE1B, FECH, GRIA2, CAMKK2, DGKI, ASCL1, ADPRS, BMP8A, CDH11, KRT85, CCM2L,
PLXNA1, KLHL24, ANKRD52, NIPA1, ERBB3, DACT3, GRIA1, AK1, SORT1, MEAF6, ATP1B3, PDLIM2, ANK3, CREB3L2, FBXW7, MMP16, PLA2G15, ZEB2, PPP1R16B, PALM2AKAP2, RHOQ, ARL4C, PAPLN, ADO, DVL3,
HMBOX1, DOCK3, DMTN, HMGXB3, TEX264, GLUL, OTUD4, GREB1, SHE, USF3, PTPRJ, ACACA, FOXP1, HIC2, TRIM52, UBR7, ABHD2, STAMBP, RIC8A, MTUS2, CYLD, PICALM, ZCCHC2, HIF3A, ZDHHC3,
CCDC9B, NAV2, LMX1B, AKT2, ATP6V1A, CTNND1, CELSR3, AQP6, SZRD1, NCKAP5L, YWHAZ, RLIM, NACC2, TTC28, C11orf68, KCNQ1, ZBTB46, MICOS10, KATNIP, AMOTL1, ATG2B, SAMD5, SHPK, ABL2, CDK6,
EEIG1, HCN2, C2orf72, SEMA7A, SLC1A2, PTAFR, TTYH2, SRSF3, SACM1L, GRM2, PACSIN1, BLTP3A, SEC61A1, BAZ2A, SORCS1, NACC1, PLEKHM3, MPPED2, PI4K2A, IPO5, RNF150, ATP2B2, SH3PXD2A, KPNA6, KIAA0930,
FIGNL2, NECTIN1, AKAP6, ZBTB47, BNC2, CUL3, EIF4EBP2, SHANK2, SYNGAP1, RNF41, PHF24, SCRT2, HIPK1, IGLON5, SETD7, GSK3B, ZBTB21, SLC25A25, PTAR1, PLXNA2, PPFIA3, GRM6, ARHGAP5, COL8A2, SLAIN2,
E2F3, LRP6, PCDH11Y, UTP25, ONECUT2, KPNA1, CPLX2, CBX7, RIMKLA
